Organism: Homo sapiens
Source: Harmonizome dataset GO Biological Process Annotations 2023
Set type: biological process
Association: gene-biological process associations from curated gene annotations
Measurement: association by literature curation

Genes (52):
AANAT, ABCA8, AGK, ALOX12B, ALOXE3, ASAH1, ASAH2, ASMT, ASS1, CERS2, CERS3, CERS4, CERS5, CERS6, CLN8, CPS1, CYP4F22, DEGS1, DEGS2, DMD, FA2H, FURIN, GBA1, GDF1, GLS,
GLS2, GLUD1, GLUD2, NAGS, NANP, OSBP, OTC, PAM, PCSK1, PCSK5, PM20D1, PNPLA1, SAMD8, SGMS1, SGMS2, SLC25A15, SLC25A2, SMPD1, SMPD2, SMPD4, SPTLC1, SPTLC2, SPTLC3, SPTSSA, SPTSSB,
TLCD3B, VAPA

Gene list: amide biosynthetic process
The chemical reactions and pathways resulting in the formation of an amide, any derivative of an oxoacid in which an acidic hydroxy group has been replaced by an amino or substituted amino group. (Gene Ontology, GO_0043604)
Link: http://amigo.geneontology.org/amigo/term/GO_0043604
